Organism: Homo sapiens
Source: ChEA3 tissue library, upper GI
Content: genes co-expressed with the factor in samples of this tissue

Co-expressed genes (300):
OR1N2, HMGB1P37, SOCS5P2, RP11-158I3.1, C16orf78, RPL23AP49, LRRC72, RP11-299H22.3, GDPD4, RP11-864G5.1, RP4-535B20.2, RPL21P71, DET1, SPTSSB, SLC12A3, MROH9, RTL8B, RPL7P24, STAP1, AC092155.1, LHFPL3, PTPRVP, TNRC18P2, APOBEC4, DPPA2,
TFCP2, ZNF18, HLA-DOA, GRIK4, R3HDM2P2, OR7A5, NDUFB5P1, SYNPR, KB-67B5.12, TRIM36, SLC13A1, CNOT10, MRRF, CCDC141, ADNP2, DUSP19, DMRTC1, TEX9, RP11-717K11.2, COL20A1, RP11-260N14.1, DYDC2, BEND3P1, CCDC40, BEND4,
GTF2A2, CFAP77, MB21D2, GPN2, LMO2, ZNF169, RGS17, CDK5RAP1, RP11-119H12.1, C11orf97, IQCC, RPL7P6, NKAPL, KIAA0319, MYPN, SRA1, TEX26, AXDND1, RP11-113D6.10, WNT2, PCDHAC1, FHL3, MIEN1, MEMO1, PCDHGA9,
POLR3C, KLHDC9, RP11-745O10.4, MAPK8IP2, WNT9A, RASA4B, PTGDR2, CRIPTO, LRRC3B, THRB, RP3-393P12.1, ANKEF1, KRT42P, KCNQ2, MRPS30, SNF8, DMRTC1B, FAH, ZNF578, CACNG2, REST, FPGT, APOC4-APOC2, ADGRG4, PKD1L2,
GCC1, EVA1A, MOB4, HRG, MFF, ATP5PB, AC010468.1, SLC37A4, BMP8B, GREB1, TTC6, CTAGE4, CCDC137, MTND5P10, GABRA4, SRP54-AS1, TOMM7, TSPAN31, UBXN11, AC083899.1, AKAP14, RUBCNL, RP11-24H1.1, PREX1, NKX2-1,
STAG3L4, TIMM22, GCA, CHRNB1, MYB, ZNF117, PRICKLE4, SOX6, SLC8A3, THAP6, LRRC55, CPVL, ANKRD7, AC005480.1, TEN1-CDK3, PDE9A, CBL, NSMCE3, FTLP3, ZNF839, SUB1, GEMIN6, CD180, TOMM20L, STON2,
C3orf62, KIF5C, ZPBP2, LHX9, AGAP9, PTGES3L, AFF2, ZNF583, TNR, MTCO1P28, OTUB2, AF228730.13, ZNF728, RP11-432B6.3, SOX5P1, RP1-130L23.1, FTLP2, MCMDC2, RP3-341D10.1, RPL12P31, TMC8, HEBP1, CTD-2396E7.7, MS4A6E, RP11-501M7.1,
MOBP, BEST3, TCP1P1, PDP2, TRPC5, RIIAD1, AC098614.2, KCNK13, NSMCE1, CYP4F3, DCANP1, ZNF835, CENPBD1P, MORN1, GYPE, EIF5AL1, KLHL26, IFNW1, ZNF969P, VEZT, EBI3, TTC5, ANKRD12, ARHGAP18, SNX18,
GAD2, GPR137B, RP11-147K6.1, CHAMP1, SHE, LST1, U47924.6, TPT1P10, AOAH, LSM1, RP11-50D9.1, TERB1, ANKRD19P, TSLIG3B, SARNP, RPL23AP87, TEX30, CDKN2A, LILRA2, RPL30P7, NR1I3, PLCB4, POMT1, EMC9, OPRK1,
DYNC1LI1, LDHC, LHFPL5, RNF32, PAIP2, CCDC74A, C19orf84, CTB-60B18.23, LILRB5, EPB41L3, SOX10, NME2, RPS3AP26, CTD-2192J16.17, SKP2, MED8, CHORDC1, SRMS, RPRD1A, LCORL, DNAAF3, LRRC75A, GRM1, SLC30A5, RAB39A,
FOXP3, ZNF470, NAP1L3, LSM10, RPS7P12, HECW1, CELF6, AC009091.1, PHKG1, ZNF702P, AC091492.2, LAGE3P1, SNRNP40, ANKRD44, DEPTOR, MFSD11, CTAGE15, BID, KCNA1, L3MBTL1, SARM1, RPL7P23, RPL21P67, ZNF19, RCAN3,
HSP90AA2P, HMGN2P46, DNAL4, PTCHD4, RPL5P9, SAXO4, HAUS4, SHROOM4, SNX20, NENF, LRRC25, POP5, C3AR1, CTD-2554C21.2, PPP2R2D, RPL12P41, HSPA14, TPGS2, MNDA, TAOK3, G2E3, SNAPC5P1, RP11-495P10.4, RP1-146I3.1, COX7BP2

Transcription factor: ZNF28 (zinc finger protein 28)
